8-oxo-7,8-dihydroguanine DNA N-glycosylase activity
Candida parapsilosis CDC317, Gene Ontology annotations

Catalysis of the removal of 8-oxo-7,8-dihydroguanine bases by cleaving the N-C1' glycosidic bond between the oxidized purine and the deoxyribose sugar.

Identifier: GO:0034039
Synonyms: 8-oxoG DNA N-glycosylase activity
Parent terms: is a oxidized purine nucleobase lesion DNA N-glycosylase activity
Aspect: molecular function
Evidence codes: IEA electronic annotation

Genes annotated directly (1):
- NTG1 (bifunctional N-glycosylase/AP lyase): enables, IEA
